# Multivesicular body

Organism: Homo sapiens
Source: Enrichr library Jensen COMPARTMENTS
Set type: proteins located in a subcellular compartment
Resource: http://compartments.jensenlab.org/

Genes (37):
ATP13A2 BACE1 BST2 CD300LG CD63 CD74 CD79A CRHBP CST3 CTSH ECPAS EGFR GJA1 HDAC6 HGS LAMP1 LRAT LRRK2 NDFIP2 NSG2 PGA3 PGA4 PGA5 PMEL RAB11A
RAB27A RAB27B SFTPB SFTPC SLC17A8 SLC2A4 SLC40A1 STEAP3 TPT1 TSG101 ZP2 ZP3
